Phenotype: resistance to chemicals: decreased (propionate)
Species: Nakaseomyces glabratus CBS 138
Database: Candida Genome Database phenotype annotations
Parent terms: is a resistance to chemicals: decreased

Genes whose perturbation gives this phenotype (1):
- HAA1 (Haa1p): null, haploid, classical genetics PMID:27815348
